Organism: Mus musculus
Source: miEAA, miRWalk GO mature

microRNAs (130):
- mmu-miR-212-3p
- mmu-miR-92a-3p
- mmu-miR-140-5p
- mmu-miR-1a-3p
- mmu-miR-141-3p
- mmu-miR-181b-5p
- mmu-miR-136-5p
- mmu-miR-144-3p
- mmu-miR-127-3p
- mmu-miR-351-5p
- mmu-miR-434-3p
- mmu-miR-103-3p
- mmu-miR-149-5p
- mmu-miR-125a-5p
- mmu-miR-34b-5p
- mmu-let-7e
- mmu-miR-26a-5p
- mmu-miR-370-3p
- mmu-miR-23a-3p
- mmu-miR-134-5p
- mmu-miR-10a-5p
- mmu-miR-297a-5p
- mmu-miR-137-3p
- mmu-miR-200c-3p
- mmu-miR-24-3p
- mmu-miR-29c-3p
- mmu-mir-132
- mmu-miR-106b-5p
- mmu-miR-324-5p
- mmu-miR-494-3p
- mmu-miR-511-3p
- mmu-miR-301b-3p
- mmu-miR-181a-1-3p
- mmu-miR-93-5p
- mmu-miR-7b-5p
- mmu-miR-30a-5p
- mmu-miR-107-3p
- mmu-miR-135a-5p
- mmu-miR-155-5p
- mmu-miR-222-3p
- mmu-miR-27b-3p
- mmu-miR-296-5p
- mmu-mir-29a
- mmu-miR-29b-3p
- mmu-miR-31-5p
- mmu-miR-434-5p
- mmu-mir-483
- mmu-miR-145a-5p
- mmu-miR-340-5p
- mmu-miR-133a-5p
- mmu-miR-219a-5p
- mmu-miR-34a-5p
- mmu-miR-665-3p
- mmu-miR-210-3p
- mmu-miR-124-3p
- mmu-miR-467b-5p
- mmu-miR-96-5p
- mmu-miR-199a-5p
- mmu-miR-152-3p
- mmu-miR-133a-3p
- mmu-miR-708-5p
- mmu-miR-148a-3p
- mmu-miR-126a-3p
- mmu-miR-326-3p
- mmu-miR-146a-5p
- mmu-miR-451a
- mmu-miR-709
- mmu-miR-34c-5p
- mmu-miR-16-5p
- mmu-miR-455-3p
- mmu-miR-132-3p
- mmu-miR-194-5p
- mmu-miR-471-5p
- mmu-miR-122-5p
- mmu-miR-15a-5p
- mmu-miR-298-5p
- mmu-miR-150-5p
- mmu-let-7e-5p
- mmu-miR-125b-5p
- mmu-mir-137
- mmu-miR-23b-3p
- mmu-miR-433-5p
- mmu-miR-503-5p
- mmu-miR-375-3p
- mmu-miR-328-3p
- mmu-miR-19b-3p
- mmu-miR-449a-5p
- mmu-miR-9-5p
- mmu-miR-324-3p
- mmu-miR-195a-5p
- mmu-miR-20a-5p
- mmu-miR-20b-5p
- mmu-let-7d-5p
- mmu-miR-27a-3p
- mmu-miR-33-5p
- mmu-miR-497a-5p
- mmu-miR-148b-3p
- mmu-miR-431-5p
- mmu-mir-100
- mmu-miR-223-3p
- mmu-miR-200b-3p
- mmu-miR-29a-3p
- mmu-miR-181a-5p
- mmu-miR-143-3p
- mmu-mir-98
- mmu-miR-758-3p
- mmu-miR-205-5p
- mmu-let-7b-5p
- mmu-miR-184-3p
- mmu-miR-142a-3p
- mmu-miR-199a-3p
- mmu-miR-541-5p
- mmu-miR-433-3p
- mmu-miR-200a-3p
- mmu-miR-221-3p
- mmu-miR-32-5p
- mmu-miR-425-5p
- mmu-miR-466h-5p
- mmu-miR-106a-5p
- mmu-miR-206-3p
- mmu-miR-190a-5p
- mmu-miR-128-3p
- mmu-miR-135b-5p
- mmu-miR-21a-5p
- mmu-miR-706
- mmu-miR-101a-3p
- mmu-miR-429-3p
- mmu-miR-362-5p
- mmu-miR-17-5p
- mmu-miR-30e-5p

microRNA set: GO0016020 membrane
